microRNA set: rDNA heterochromatin formation (GO:0000183)
Species: Rattus norvegicus
Database: miEAA, GO Annotations indirect mature

microRNAs (6):
rno-miR-138-5p rno-miR-140-5p rno-miR-200a-3p rno-miR-34a-5p rno-miR-93-5p rno-miR-9a-5p
